NOD2 (Homo sapiens): relations recorded in curated interaction databases

NOD2 interacts with ACSL3 (IntAct/BioGRID) [PMID 30833792]; ALPI (BioGRID) [PMID 27812135]; ANKHD1 (BioGRID) [PMID 27812135]; ANKRD17 (IntAct) [PMID 23711367]; ANXA2 (BioGRID) [PMID 27812135]; ATG16L1 (IntAct/BioGRID) [PMID 19898471, 23376921, 27273576]; BIRC2 (BioGRID) [PMID 22607974]; BIRC3 (BioGRID) [PMID 22607974]; BST2 (IntAct/BioGRID) [PMID 30833792]; C10orf67 (BioGRID) [PMID 27812135]; CASP1 (BIND/IntAct/DIP/BioGRID) [PMID 15107016, 18511561]; CASP12 (BioGRID) [PMID 18329614]; CASP4 (IntAct/DIP) [PMID 18511561]; CCL13 (BioGRID) [PMID 27812135]; CHMP4B (BioGRID) [PMID 27812135]; CHMP5 (BioGRID) [PMID 27812135]; CLTA (IntAct/BioGRID) [PMID 30833792]; COPS6 (BioGRID) [PMID 17337451]; CYLD (BioGRID) [PMID 26670046, 27545878]; DCTN1 (BioGRID) [PMID 27812135]; DNAJA1 (IntAct/BioGRID) [PMID 30833792]; DOCK7 (BioGRID) [PMID 27812135]; ENTR1 (BioGRID) [PMID 27812135]; ERBIN (IntAct/BioGRID/HPRD) [PMID 16203728, 30833792]; FIS1 (IntAct/BioGRID) [PMID 21699783].
NOD2 interacts with GALNT2 (IntAct/BioGRID) [PMID 21699783]; GOLGA6L5P (BioGRID) [PMID 27812135]; GOLGB1 (BioGRID) [PMID 27812135]; HADHA (IntAct/BioGRID) [PMID 30833792]; HAP1 (BioGRID) [PMID 27812135]; HDGFL3 (BioGRID) [PMID 33961781]; HNF4A (BIND) [PMID 14988562]; HSPA8 (BioGRID) [PMID 33961781]; HSPB8 (IntAct) [PMID 31273097]; IKBIP (BioGRID) [PMID 27812135]; IKBKG (BioGRID) [PMID 22607974]; IRGM (BioGRID) [PMID 25891078]; KAT5 (IntAct/BioGRID) [PMID 21699783]; KRT15 (BioGRID) [PMID 27812135]; LDOC1 (BioGRID) [PMID 27812135]; LMNA (BioGRID) [PMID 27812135]; LURAP1L (BioGRID) [PMID 27812135]; MAP3K7 (BioGRID) [PMID 15075345, 17348859, 17965022]; MYL3 (IntAct) [PMID 30833792]; MYL9 (IntAct/BioGRID) [PMID 30833792]; NAT16 (BioGRID) [PMID 22607974]; NDUFA13 (IntAct) [PMID 15753091]; NLRC4 (BIND/BioGRID/HPRD) [PMID 11472070, 15107016]; NLRP1 (IntAct/DIP) [PMID 18511561]; NOD1 (BioGRID) [PMID 19898471].
NOD2 interacts with OLFM4 (IntAct/DIP) [PMID 20534456]; PDLIM5 (BioGRID) [PMID 27812135]; PPP1R12C (BioGRID) [PMID 27812135]; PPP2R1A (IntAct/BioGRID) [PMID 30833792]; PPP2R2A (IntAct/BioGRID) [PMID 30833792]; PPP2R3B (BioGRID) [PMID 27812135]; PPP2R5E (IntAct/BioGRID) [PMID 21699783]; PRKN (BioGRID) [PMID 30378174]; PRR16 (BioGRID) [PMID 27812135]; RBCK1 (IntAct/BioGRID) [PMID 22607974, 23818254, 26670046]; RIPK1 (BioGRID) [PMID 22607974]; RIPK2 (BIND/IntAct/DIP/BioGRID/HPRD) [PMID 11087742, 15620648, 19592251, 19667203, 21097508, 21123652 and 6 more]; RNF31 (IntAct/BioGRID) [PMID 22607974, 23818254, 26670046, 27545878]; RPL13A (BioGRID) [PMID 27812135]; RPL34 (IntAct/BioGRID) [PMID 30833792]; RPL37A (IntAct/BioGRID) [PMID 30833792]; SCYL1 (BioGRID) [PMID 27812135]; SHARPIN (IntAct/BioGRID) [PMID 22607974, 23818254, 26670046]; SLC15A3 (IntAct/DIP) [PMID 24695226]; SLC15A4 (IntAct/DIP) [PMID 24695226]; SLC25A3 (IntAct/BioGRID) [PMID 30833792]; SPATA2 (BioGRID) [PMID 27545878]; SPTLC1 (IntAct/BioGRID) [PMID 30833792]; SQSTM1 (IntAct/BioGRID) [PMID 23437331, 30833792, 35066577]; SRPRB (IntAct/BioGRID) [PMID 30833792].
NOD2 interacts with STUB1 (BioGRID) [PMID 33961781]; SUGT1 (IntAct/DIP/BioGRID) [PMID 17420470]; TACC3 (BioGRID) [PMID 27812135]; TCP1 (IntAct/BioGRID) [PMID 30833792]; TEPSIN (IntAct) [PMID 32073997]; TLE1 (IntAct/BioGRID) [PMID 21699783]; TMED1 (IntAct/BioGRID) [PMID 30833792]; TMED10 (IntAct/BioGRID) [PMID 30833792]; TMED2 (IntAct/BioGRID) [PMID 30833792]; TMED9 (IntAct/BioGRID) [PMID 30833792]; TNFAIP3 (BioGRID) [PMID 26670046]; TNIP1 (BioGRID) [PMID 27812135]; TOP3B (BioGRID) [PMID 35748872]; TPM1 (BioGRID) [PMID 27812135]; TPM3 (BioGRID) [PMID 27812135]; TPM4 (BioGRID) [PMID 27812135]; TRAF4 (BioGRID) [PMID 21097508]; TRAF6 (BioGRID) [PMID 23437331]; TRIM22 (BioGRID) [PMID 32319602]; TRIM27 (IntAct/BioGRID) [PMID 22829933]; TRIM41 (BioGRID) [PMID 27812135]; TRIM50 (IntAct) [PMID 22829933]; TRIM8 (IntAct) [PMID 22829933]; TWF1 (IntAct/BioGRID) [PMID 30833792]; UBC (BioGRID) [PMID 23300079].
NOD2 interacts with VCP (BioGRID) [PMID 27812135]; VDAC2 (IntAct/BioGRID) [PMID 30833792]; VIM (IntAct/BioGRID) [PMID 21699783, 22684479, 27812135]; WBP11 (BioGRID) [PMID 27812135]; XIAP (IntAct/DIP/BioGRID) [PMID 19667203, 22607974, 23818254]; ZDHHC5 (BioGRID) [PMID 35066577].